Organism: Homo sapiens
Source: Probes & Drugs

Targets (10):
- BTK (Bruton tyrosine kinase): inhibitor; covalent; biochemical pActivity 7.0; cellular pActivity 7.21; drug target
- KCNH2 (potassium voltage-gated channel subfamily H member 2): cellular pActivity 5.51
- BMX (BMX non-receptor tyrosine kinase): biochemical pActivity 7.46
- TEC (tec protein tyrosine kinase): biochemical pActivity 7.88; cellular pActivity 7.7
- GP6 (glycoprotein VI platelet): biochemical pActivity 5.23
- NUDT5 (nudix hydrolase 5): biochemical pActivity 4.86
- ITK (IL2 inducible T cell kinase): biochemical pActivity 5.43
- CD69 (CD69 molecule): biochemical pActivity 5.96
- ERBB4 (erb-b2 receptor tyrosine kinase 4): biochemical pActivity 6.34
- EGFR (epidermal growth factor receptor): biochemical pActivity 5.15; cellular pActivity 5.24

Compound: evobrutinib
